Set: hsa-miR-4523
Species: Homo sapiens
Database: Enrichr library TargetScan microRNA 2017
Set type: predicted targets of a microRNA
Resource: http://www.targetscan.org/

Genes (458):
ZNF106 ZNF605 BANP HIP1 TSPAN14 BRPF3 SLC35D2 ITGAM KASH5 FUT7 MARK2 PAX1 PITPNM3 ARHGAP10 HDAC2 MRPL4 AMOTL1 SERINC5 SEPTIN3 C2orf72 TEC BTG1 GRIP2 KCNIP2 FAM78B
STX7 TRIB3 ZNF831 TBC1D30 AGMAT IFT46 NCLN CBX6 ZHX3 GFRAL DDX19A CEP44 ENAH PPP4R1 RASGRP1 STN1 LSS NUDT4 POLR2E ADAMTS6 COX10 ADGRG1 MRAS ATXN1L IRAK3
ITM2C MCTP2 SVEP1 FBXO8 TMEM200A CHRNB3 PGAP1 CCDC184 TRIM25 RIMS3 PLPP3 JCAD OPRM1 FBXO40 SPTSSA ANGPTL6 KCNK17 IDI1 CDS2 ENTPD6 SH2D5 CSNK1A1L SSR1 ERBIN NEURL1B
PLAC4 BICD1 HBA2 MEX3C HAPLN3 TCF3 IFT22 SNX19 KRT6A CACNG1 DENND11 TAF4 AAK1 DIXDC1 PHOX2B CTNND1 NUDT16L1 IL16 NTSR1 ZNF611 LRRTM2 MARCHF5 VPS39 NOVA1 HOXC5
MFAP3L PLEKHM3 APBA2 BNIP2 VAPB DRC4 RPL27A USP13 CPTP UBE2I CWC25 NXPH4 DOK6 TOMM40 AFF1 ACKR5 BMP8A PPIL2 HEY2 HSPA12B SDK1 REXO1L1P ZBTB44 KCTD10 GOSR1
OPRK1 PTDSS2 RNF125 MLLT1 MED12L PYY ACBD7 GTF2F2 SPIN1 NLGN3 CLN8 SOX8 ZDHHC3 SLC35E2B ARHGAP39 VWA3B PBX3 BORCS5 PXT1 B4GALT2 TNFAIP2 DYRK2 ADGRL4 ATP7A EDNRA
ZNF304 GDAP1 GSK3B ENPP6 CLDN18 MIEN1 TSTD2 KIAA0930 ZNF598 SLC15A2 CTNNBIP1 IGSF3 ABCA5 TWIST2 KLLN NLRP4 ARCN1 PRRG4 NRIP3 ERCC4 KIF14 IFFO1 WDR45B SESTD1 OTUD7B
SMURF1 CCDC174 ADD2 GALNT2 OXNAD1 EOLA1 CDON ACER2 CAPRIN1 CCDC6 PALLD SMTNL2 UPF3A BAZ2A XYLT1 ZEB1 SH3TC2 AQP10 TNS3 NOSTRIN PRKCE KPNA1 PTPN20 IGF2 COX6B2
GGA1 PARD3 LYPD1 LONRF1 RUNX3 RCOR1 SGCG STAT5B SCOC C8orf58 CREB5 CCNJL B3GALT5 ITSN1 ZNF320 RMND5B CNRIP1 IGF2BP1 FBXO17 DIP2C XPO4 AOPEP TOMM20 MREG CXADR
GFRA2 MBD3 PLEKHA8 SLC25A34 C3orf70 FAM13B CABLES1 ANKRD33B SYNDIG1L LRPPRC CCDC125 ARHGAP35 PALM2AKAP2 PPFIA3 COL2A1 ACVR1B NACC2 PABPC1L2A BHLHE22 RNFT2 H3-3B TSPAN7 MAP3K13 TCEAL9 GCNT4
EHF DNAJC16 MYO1D SEPTIN5 CHST5 BBC3 GADL1 LRRC41 EDRF1 ATP2B3 ITPRIPL2 MICALL1 TBC1D5 ZNF516 RILPL1 KIAA0319 HTT TATDN2 LRPAP1 GNL3L AQP6 RUFY3 CNOT6 TPBG ZNRF1
AS3MT TGFA KDM4C FAHD2A ELOVL7 BMP7 OAS2 DPF2 MTF1 TUB NFIX PGK1 IL5RA CTDP1 TREML2 API5 CAPZA2 TMEM33 PISD MET SH2B1 SMG1 FNBP1L PIK3CG CARTPT
FAIM2 NPL SVOPL PARP11 ATXN1 AKAP13 RAB22A SOCS4 CORO1C SF3A1 ANAPC11 MAGEA5P ANKLE2 CCDC34 NSUN4 C19orf12 LTB4R ZBTB42 HUNK PAFAH1B2 EEA1 RALBP1 RBM12B LYSMD3 FRMPD2
SLC39A3 ALDH3B2 LRRC19 ISLR2 MAST3 CDS1 SUDS3 SH2D4B ZNF805 ZNF345 CISD3 JARID2 KIF5C TMEM201 ATP6V1B2 PKHD1 SNAP47 DMPK ZNF398 AIPL1 FOXA3 LSM11 MAB21L3 ZHX2 FOXK1
KIF13B TRMT112 NUTM2G TFAP2B TULP1 ZIC1 STAC2 NRGN RNF145 CBFA2T3 DNM2 ESCO1 MYT1L CD109 SIPA1L2 CYLD DUSP3 AGBL4 C9orf85 GPAT4 APBB2 HOXA3 PTGFR CUX1 KSR2
IPMK LHFPL3 SOBP SEC14L2 FAM89A COL5A1 LHX1 DMRTA2 MSANTD3 IL18R1 RTL6 TIMM17B ASB1 PPP2R2C JRK SLC6A20 TRMT13 SIDT1 AQP11 ADCY1 CAVIN1 DIPK1C TMEM119 NOM1 APBA1
ASAP1 ZNF436 MPP2 ARHGEF6 NDRG1 AP3M1 ELK4 RBM38 EBF1 HTR4 TFCP2L1 PURA FAHD2B CREBZF SNX27 TOR4A OBI1 RFPL1 P2RX6 VHL ADARB1 ABHD17C ACTMAP INSM1 TIGAR
MKI67 SAMD11 NFATC3 PPM1F B3GALT6 IYD CAMKK1 PLEKHG4B PI4KB PLEKHA5 LINC03042 FAM168B BCL10 CALM1 LOXL3 NFASC PAPOLG KIAA1671 PTPN3 NPAT ABLIM3 LY6K WDR83OS KCTD5 VWCE
C1orf216 C1orf116 TIMP2 SLC15A3 SCAMP5 CSRNP2 SLC35E3 C16orf82
